# Lyme Neuroborreliosis

Organism: Homo sapiens
Source: Rat Genome Database disease ontology annotations
Evidence codes: IEP expression pattern; ISO sequence orthology

Nervous system infections caused by tick-borne spirochetes of the BORRELIA BURGDORFERI GROUP. The disease may affect elements of the central or peripheral nervous system in isolation or in combination. Common clinical manifestations include a lymphocytic meningitis, cranial neuropathy (most often a facial neuropathy), POLYRADICULOPATHY, and a mild loss of memory and other cognitive functions. Less often more extensive inflammation involving the central nervous system (encephalomyelitis) may occur. In the peripheral nervous system, B. burgdorferi infection is associated with mononeuritis multiplex and polyradiculoneuritis. (From J Neurol Sci 1998 Jan 8;153(2):182-91)

Genes annotated directly (5):
- CXCL8 (C-X-C motif chemokine ligand 8): treatment, IEP PMID:24239846
- CD40 (CD40 molecule): IEP PMID:16463218
- CCL2 (C-C motif chemokine ligand 2): IEP PMID:16358960
- CD40LG (CD40 ligand): IEP PMID:16463218
- IL1B (interleukin 1 beta): ISO PMID:23134838

Identifier: DOID:9006939
Synonyms: Borrelia burgdorferi Neuroborreliosis; Central Nervous System Lyme Disease; Lyme Disease Encephalopathy; Lyme Disease Mononeuritis Multiplex; Lyme Meningoencephalitis; Lyme Meningoradiculitis
Parent terms: is a Lyme disease; is a Central Nervous System Bacterial Infections
